PMC3197176-pone.0025684.s003.xls-Non-targeted Up 1602-Gene Symbol Inferred
Homo sapiens, Enrichr library Rummagene signatures

Study: PMC3197176
Set type: gene sets mined from supplementary tables of open-access papers
Resource: https://rummagene.com/

Labelled up (953):
AASDHPPT, ABHD13, ABHD2, ABHD3, ABHD6, ABI3, ACSL4, ACSL5, ACSS1, ACTB, ACVR1, ADA, ADAR, ADGRE2, ADGRE5, ADH5, ADNP, ADO, ADPGK, AEN, AFF1, AGFG1, AGRN, AGTRAP, AIM2,
AKAP5, AKAP7, ALKBH1, ALPK1, AMBP, AMOTL2, ANAPC1, ANKIB1, ANKRD10, ANKRD12, ANKRD17, ANKS1A, ANXA10, ANXA3, AP1G1, AP2B1, APOBEC3B, APOBEC3D, APOBEC3F, APOBEC3G, APOBEC3H, APOL1, APOL2, APOL3, APOL4,
APOL6, AQR, ARAP2, ARFGEF1, ARHGDIB, ARHGEF3, ARID5A, ARID5B, ARL11, ARMCX1, ARMH3, ARRDC3, ASCC3, ASRGL1, ASXL2, ATAD2B, ATF5, ATP10D, ATP11A, ATP2A2, ATP2C1, ATP5MC1, ATR, ATRX, AZI2,
B2M, B4GALT4, BAG3, BAK1, BARD1, BATF, BATF3, BAZ1A, BBX, BCAT1, BCL2L14, BCL3, BCL6, BCOR, BDH2, BEND6, BICRA, BNIP2, BPNT2, BRD2, BRIP1, BRWD3, BST2, BTN1A1, BUB1,
BUD23, C8orf44-SGK3, CABP5, CACNA1A, CALCOCO2, CALD1, CALHM6, CALR, CAPN7, CAPRIN1, CAPZA2, CARD11, CARD6, CARF, CARMIL1, CARS1, CASP1, CASP12, CASP4, CASP5, CASP7, CATSPER2, CCDC85B, CCL28, CCL8,
CCND1, CCNI, CCNT2, CD164, CD24, CD274, CD38, CD3D, CD46, CDC16, CDC27, CDC42SE2, CDK12, CDKN2D, CDS2, CEBPB, CFLAR, CGAS, CHD1, CHMP5, CHSY1, CIC, CITED2, CLIP1, CMPK2,
CMTR1, CNOT4, CNP, COA6, COASY, COQ2, COX10, COX5B, CPSF6, CREBRF, CREM, CRK, CRTC3, CSNK1G1, CSTF2T, CSTF3, CTAGE1, CTAGE15, CTAGE4, CTAGE6, CTAGE8, CTAGE9, CTNNBL1, CTRL, CTSC,
CTSK, CTSS, CUL2, CUL5, CWF19L2, CXCL10, CYB5A, CYP7B1, DAPP1, DCAF10, DCAF11, DCC, DCP2, DDX24, DDX3X, DDX52, DGLUCY, DHX37, DHX58, DHX8, DIDO1, DISC1, DMAP1, DMXL1, DNAJA1,
DNAJB4, DNPEP, DPY19L4, DRAP1, DST, DTX1, DTX3L, DUSP10, DUSP16, DYNLT1, DYRK1A, ECPAS, EDEM1, EED, EHD4, EID3, EIF2AK2, EIF2S2, EIF3E, EIF3M, EIF4A2, EIF4E3, EIF4EBP2, EIF4G1, ELF4,
ELK4, ELL2, ELMO1, ELMO2, EMC2, ENO1, ENPP2, EPC2, EPG5, EPS15L1, EPSTI1, ERAP1, ERO1B, ESCO1, ESF1, ESR2, ETF1, ETFBKMT, ETNK1, ETV5, ETV6, EVL, EWSR1, EXOC2, EXOSC3,
EXOSC6, F2, FAABTP, FAM120A, FAM168B, FANCF, FANCL, FAS, FBXL12, FBXO2, FBXO34, FBXO38, FBXO39, FBXO44, FBXO5, FBXO6, FBXO7, FCHSD2, FHIP2A, FIG4, FKBP11, FKBP5, FKBPL, FLOT1, FLT1,
FMR1, FNDC3A, FNIP2, FOSL2, FOXN2, FRAT2, FRMD4B, FUS, GANC, GART, GBP1, GBP2, GBP3, GCA, GCH1, GCLM, GGNBP2, GIMAP4, GIMAP6, GIMAP7, GIMAP8, GLRX, GLS, GLT8D2, GM2A,
GMFB, GMIP, GNB4, GNPAT, GNPDA1, GOT2, GPATCH2, GPR155, GPR171, GPR18, GPR180, GPRIN3, GPX2, GRINA, GRIPAP1, GRTP1, GSDMD, GSPT1, GTF2A1, GTPBP2, GTPBP3, GUK1, H2AZ1, H2BC13, H3-3A,
H3-5, H6PD, HARS1, HAUS6, HCFC1, HDAC4, HEATR1, HERC6, HFE, HIF1A, HIRA, HIVEP1, HM13, HMGCR, HNRNPA3, HNRNPD, HNRNPH3, HORMAD1, HPSE, HSBP1, HSF1, HSFY1, HSFY2, ICAM1, ICOS,
IDH2, IDS, IFI27, IFI27L1, IFI27L2, IFI35, IFI44, IFIH1, IFIT1, IFIT1B, IFIT2, IFIT3, IFITM1, IFITM2, IFITM3, IFNAR1, IFNGR1, IFNLR1, IL12RB1, IL15, IL15RA, IL19, IL1RAP, IL1RN, IL31RA,
ILRUN, INO80D, IPCEF1, IPO4, IPO7, IRAK1, IRF2, IRF7, IRF9, ISG15, ISG20, ISM2, ITPK1, JAK2, JAK3, KARS1, KAT2A, KBTBD2, KBTBD7, KCMF1, KCNE4, KCNK6, KDM6A, KEAP1, KHNYN,
KIF1C, KLF3, KLHL28, KLHL29, KPNA1, KPNA6, KPNB1, KRABD5, KRAS, KSR1, L3MBTL3, LACTB, LAG3, LAP3, LCOR, LDHA, LDLR, LDLRAD4, LGALS3BP, LGALS8, LGALS9, LGALS9B, LGALS9C, LIF, LIG1,
LIG4, LINS1, LIPA, LITAF, LMBRD1, LMO2, LMOD3, LPIN1, LPIN2, LPP, LRR1, LRRC8B, LSM14A, LY6E, LY75, LY75-CD302, LY96, LYRM1, MAMLD1, MAN2B2, MAOA, MAP3K11, MAP3K5, MARCKS, MAST3,
MBD5, MBNL3, MBOAT1, MCEE, MCTP2, MDM2, ME2, MECP2, MED17, MED28, METTL1, METTL4, MGA, MIA2, MKLN1, MKRN1, MKRN4P, MLKL, MNDA, MOB4, MOV10, MPZL1, MRGBP, MRPL13, MRPL17,
MRPL18, MRPL19, MRPL20, MRPL46, MRPL57, MRPS18B, MSRA, MST1R, MSX2, MT1X, MT2A, MTF1, MTM1, MTMR9, MUCL3, MVP, MX1, MX2, MYBL2, MYCBP2, MYO6, MYO7B, N4BP1, NAA15, NAALAD2,
NAF1, NANS, NAPA, NBN, NCOA2, NDC80, NECTIN2, NET1, NFE2L3, NINJ2, NIPAL1, NLRC5, NMI, NOD1, NOD2, NOL10, NOLC1, NOTCH1, NRDE2, NSD3, NT5C3A, NUAK2, NUB1, NUCKS1, NUP205,
NUP54, NUP98, OAS1, OAS2, OAS3, OASL, OAZ1, OBI1, ODF2L, OGFR, OR4N2, OR4N4, OR4N4C, OR52H1, ORC2, P2RX5, P2RX7, PABIR3, PAFAH1B1, PAK3, PANX1, PARD6B, PARP10, PARP11, PARP12,
PARP14, PARP3, PARP8, PARP9, PCGF5, PCK2, PCMT1, PCNX1, PDIA3, PDLIM5, PDZK1, PDZK1P1, PEAK1, PFKM, PFKP, PGAP1, PGK1, PHC3, PHF11, PHF14, PHRF1, PI4K2B, PICALM, PKN2, PLA2G4C,
PLAC8, PLCXD2, PLSCR1, PML, POLR1B, POLR1F, POLR3A, POP4, POR, PPAN, PPAN-P2RY11, PPIF, PPM1B, PPP1R16B, PPP1R3B, PPP1R3D, PPP2R2A, PPP6R3, PPTC7, PRDM1, PRIM1, PRIM2, PRKD2, PRPF3, PRPF31,
PRRG4, PSMA2, PSMA3, PSMA4, PSMA5, PSMB10, PSMB2, PSMB3, PSMB5, PSMB7, PSMB8, PSMB9, PSMC2, PSMD6, PSMD7, PSME1, PSME2, PSMF1, PTGER4, PTK2B, PTPN1, PTPN2, PUS3, PYCR3, PYHIN1,
QRSL1, RAB21, RAB27B, RAB29, RAB35, RAB3GAP1, RAB5A, RAB8A, RABGAP1L, RABGGTB, RAD9A, RANBP2, RAPGEF6, RBCK1, RBM15B, RCAN2, RCN1, RDH14, REC8, REEP5, RELB, RER1, RERE, RFX5, RGS2,
RHBDD1, RHBDL3, RHOC, RHOJ, RICTOR, RIF1, RIGI, RIPK1, RIPK3, RIPOR3, RLIM, RNF111, RNF114, RNF115, RNF170, RNF213, RO60, RP1, RPE, RPEL1, RPS20, RPS6KC1, RPUSD2, RPUSD4, RRP12,
RSAD2, RTP4, RYBP, S100A9, SAMD4A, SAMD9L, SAMHD1, SAP130, SAR1A, SBNO2, SCAPER, SCLT1, SDF2, SDHA, SEC22C, SEC24D, SECTM1, SELENOI, SERINC5, SERPINB1, SERPING1, SETX, SF3A1, SGK3, SH2B3,
SHISA5, SHLD2, SIDT1, SIPA1L2, SKIL, SLC12A7, SLC16A5, SLC18B1, SLC25A13, SLC25A17, SLC30A1, SLC35A2, SLC35A5, SLC35E1, SLC35F6, SLC38A5, SLC39A9, SLC41A1, SLC45A4, SLC6A4, SLC71A1, SLC7A11, SLCO4C1, SLFN5, SMAD3,
SMAD4, SMCHD1, SMCR8, SMG1, SNAI3, SNAPC5, SND1, SNRNP200, SNRPA1, SNTB1, SNX13, SOAT1, SOCS1, SOCS3, SOCS4, SORBS1, SOS1, SP1, SP100, SP110, SP140, SP140L, SPATS2L, SPOP, SPTBN5,
SPTLC2, SREBF1, SRP54, SSH2, ST6GALNAC5, STAG3, STARD4, STAT1, STAT2, STAT3, STAT5A, STAT6, STK35, STX12, STX16, STX17, SUPT4H1, SUSD6, SYNE2, SYNJ2BP, SYNRG, SYTL3, TACC3, TAF1D, TAF3,
TAF8, TAF9B, TANK, TAP1, TAP2, TAPBP, TAPBPL, TARS1, TASL, TASP1, TBC1D1, TBC1D15, TBK1, TCF7L1, TCF7L2, TCIRG1, TCP1, TDRD7, TENT4A, TENT5A, TESK2, TFG, THBD, THG1L, TICAM1,
TICAM2, TIFA, TIMELESS, TIMM10B, TIMM23, TIMM23B, TIMM8B, TINF2, TIPARP, TLE4, TLR7, TM2D1, TMEM126B, TMEM140, TMEM171, TMEM229B, TMOD2, TMPRSS2, TMSB10, TMX1, TNFRSF10A, TNFRSF10B, TNFRSF10C, TNFRSF10D, TNFSF10,
TNFSF13B, TNK2, TOMM40L, TOP1, TOR1AIP1, TOR1B, TOX4, TPM1, TPM3, TRAF2, TRAFD1, TRANK1, TRAPPC4, TRDMT1, TREML2, TREX1, TRIB2, TRIB3, TRIM14, TRIM21, TRIM25, TRIM26, TRIM33, TRIM38, TRIM44,
TRIM56, TRIM6, TRIM69, TSPAN17, TSPAN3, TSPYL5, TTBK2, TTC19, TTC39A, TTC39B, TTC39C, TUT7, TXLNB, U2SURP, UBA7, UBB, UBE2D3, UBE2L6, UBR1, UBR2, UBR3, UCHL3, UCP2, UGCG, UNC93B1,
UNK, UQCRC1, URI1, USP15, USP18, USP25, USP41P, USP42, USP54, USP9X, UTP4, UVRAG, VAMP5, VCPIP1, VMP1, VPS13B, VPS13C, VPS26C, VPS54, VTI1A, WAPL, WARS1, WDR20, WDR26, WDR33,
WIPF1, WSB1, XAF1, XPNPEP1, XPO5, XRCC6, XRN1, YARS1, YEATS2, YIPF1, YTHDC1, YTHDC2, YWHAG, ZBP1, ZC3H4, ZC3HAV1, ZCCHC2, ZCCHC3, ZDHHC18, ZHX2, ZMYM4, ZNF107, ZNF148, ZNF160, ZNF208,
ZNF235, ZNF236, ZNF24, ZNF250, ZNF266, ZNF267, ZNF275, ZNF334, ZNF347, ZNF426, ZNF446, ZNF451, ZNF467, ZNF493, ZNF516, ZNF541, ZNF551, ZNF561, ZNF562, ZNF593, ZNF600, ZNF638, ZNF665, ZNF729, ZNF91,
ZNF99, ZNFX1, ZSWIM5
